cfa-miR-499
Canis lupus familiaris, miRDB v6.0

Method: targets predicted by MirTarget, scored from 50 to 100; a score above 80 is most likely real

Predicted targets, score 80 to 90 (51):
MAPK6, HORMAD1, NOP9, ECT2, SGCB, CALB1, RCAN3, CYTIP, ELAVL4, MID1IP1, CIP2A, CNOT6L, CBLB, C12H6orf136, ZNF397, HLCS, SLC12A2, PTBP2, SF3A3, TPT1, MACROH2A1, PDCD4, HDX, CPT1A, H2AZ1,
AHCYL1, LRRTM1, ZIC3, KRT10, CDC27, FOXO4, COL5A2, ARHGAP12, WEE1, PTGER4, ZBTB6, MSR1, CACNB2, NKRF, FOXN2, NIPAL1, DNAH7, KLHL42, RELCH, PTAR1, NOCT, PTPRG, NOVA1, C1RL, STC1,
RCN2

Predicted targets, score 90 to 100 (24):
- PLAG1 (PLAG1 zinc finger)
- PKP2 (plakophilin 2)
- TMBIM6 (transmembrane BAX inhibitor motif containing 6)
- SMC1B (structural maintenance of chromosomes 1B)
- CHRM2 (cholinergic receptor muscarinic 2)
- PTPN4 (protein tyrosine phosphatase non-receptor type 4)
- GNA13 (G protein subunit alpha 13)
- TWF1 (twinfilin actin binding protein 1)
- UBE2V2 (ubiquitin conjugating enzyme E2 V2)
- AHI1 (Abelson helper integration site 1)
- RALYL (RALY RNA binding protein like)
- IKZF2 (IKAROS family zinc finger 2)
- UBE2V1 (ubiquitin conjugating enzyme E2 V1)
- SOX5 (SRY-box transcription factor 5)
- TPP2 (tripeptidyl peptidase 2)
- LOC102153882 (NLR family CARD domain-containing protein 4)
- SOX6 (SRY-box transcription factor 6)
- CKAP2 (cytoskeleton associated protein 2)
- NBEAL1 (neurobeachin like 1)
- TAPBP (TAP binding protein)
- MEIS3 (Meis homeobox 3)
- GPALPP1 (GPALPP motifs containing 1)
- DDX1 (DEAD-box helicase 1)
- OSBPL1A (oxysterol binding protein like 1A)

Transcript models since retired from RefSeq, score 80 or more (150):
- XM_003431631
- XM_003432659
- XM_003433555
- XM_003434948
- XM_003435650
- XM_005615425
- XM_005615440
- XM_005617089
- XM_005618190
- XM_005618254
- XM_005623379
- XM_005624327
- XM_005626557
- XM_005626558
- XM_005628591
- XM_005628593
- XM_005628594
- XM_005628673
- XM_005628821
- XM_005628822
- XM_005629432
- XM_005631791
- XM_005631792
- XM_005631906
- XM_005633698
- XM_005633847
- XM_005634031
- XM_005634032
- XM_005634225
- XM_005634847
- XM_005635395
- XM_005635396
- XM_005635399
- XM_005636692
- XM_005637206
- XM_005637954
- XM_005637955
- XM_005637961
- XM_005637963
- XM_005638902
- XM_005639439
- XM_005639441
- XM_005640334
- XM_005640336
- XM_005640337
- XM_005640615
- XM_005640768
- XM_005640769
- XM_005640770
- XM_005640771
- XM_005640772
- XM_005641246
- XM_005641706
- XM_005641707
- XM_005641708
- XM_014106299
- XM_014106300
- XM_014106422
- XM_014106807
- XM_014106824
- XM_014106857
- XM_014108357
- XM_014108359
- XM_014108360
- XM_014108361
- XM_014108365
- XM_014108627
- XM_014108919
- XM_014109277
- XM_014109309
- XM_014109310
- XM_014109311
- XM_014109312
- XM_014109369
- XM_014109462
- XM_014109780
- XM_014109782
- XM_014109783
- XM_014110218
- XM_014110219
- XM_014110220
- XM_014110471
- XM_014110473
- XM_014110474
- XM_014110475
- XM_014110476
- XM_014110477
- XM_014110776
- XM_014111056
- XM_014111087
- XM_014111089
- XM_014111090
- XM_014111091
- XM_014111451
- XM_014111485
- XM_014111499
- XM_014111515
- XM_014111910
- XM_014112158
- XM_014112276
- XM_014115078
- XM_014116466
- XM_014116713
- XM_014117473
- XM_014117998
- XM_014118908
- XM_014119693
- XM_014119694
- XM_014119703
- XM_014119796
- XM_014120496
- XM_014121426
- XM_014121861
- XM_014122555
- XM_014122556
- XM_014122678
- XM_014122679
- XM_014122680
- XM_014122682
- XM_014122685
- XM_014122686
- XM_014122687
- XM_014122688
- XM_014122689
- XM_014122690
- XM_014122691
- XM_014122692
- XM_014122693
- XM_014122694
- XM_014122695
- XM_014122696
- XM_014122697
- XM_014122698
- XM_014122699
- XM_014122700
- XM_014122701
- XM_014122778
- XM_535319
- XM_535590
- XM_537186
- XM_539497
- XM_541002
- XM_542700
- XM_544246
- XM_548205
- XM_549199
- XM_844832
- XM_845953
- XM_856322
- XM_863466
